SIN/MEN signaling complex
Schizosaccharomyces pombe, Gene Ontology annotations

A protein complex associated with the mitotic spindle pole body during interphase and mitosis and comprises of the proteins of the septation initiation signaling network (SIN) of fission yeast or mitotic exit network (MEN) of budding yeast, organized by two scaffold/adaptor proteins.

Identifier: GO:0160065
Synonyms: SIN/MEN signalling complex
Parent terms: is a protein-containing complex; part of outer plaque of mitotic spindle pole body
Aspect: cellular component
Evidence codes: IDA direct assay

Genes annotated directly (2):
- byr4 (two-component GAP Byr4): part of, IDA PMID:12546793
- cdc11 (SIN component scaffold protein cdc11): part of, IDA PMID:12546793
